HES3 (hes family bHLH transcription factor 3)
Homo sapiens, ChEA3 tissue library, brain

Content: genes co-expressed with the factor in samples of this tissue

Co-expressed genes (300):
GTF2IP8, AC006509.4, NPM1P45, GRPEL2P2, TCEA1P4, CALR3, RP11-22C8.1, RPL5P7, ELOCP22, GPT, RPSAP63, DCST2, ARMC7, IGLL1, ZNF807P, NPM3, THAP12P1, TBL1Y, LIN28A, MAGOH2P, DNMT3B, FDPSP8, C13orf42, PRKDC, TRIM71,
NKX1-2, TPM3P7, CTU2, FGF4, CYP2S1, MRPS9, RAD51L3-RFFL, AGAP7P, CTC-278L1.1, TMPRSS7, TRIM28, ECEL1P1, GREB1L, ZBTB12, L1TD1, RCC2, PODXL, RPS13P2, PDCL3P3, URAHP, POU5F1, ST13P5, SERBP1, RP5-1155K23.4, PKDCC,
FZD7, CHRNG, ANP32A, RPL21P126, RP11-801G16.2, RPL3P10, PFDN6, CRIPTO, SMARCC1, SALL2, BMPR1AP1, RP11-545M17.3, CRB2, AC105399.2, HSPA8P16, IRS4, HMGA1, NES, IGF2BP1, HAUS1P2, NACAP8, KDM1A, AFDN, AC018804.6, BRF1,
CPXM1, ORM2, VRTN, BCLAF1P2, CTC-448F2.3, RP11-589F5.4, GCN1, SMCR8, LMNB1, RNF8, PPP5D1P, ILF3, YBX1, HEATR1, CYCSP45, RPS15AP5, ZSCAN10, HNRNPU, RP11-120B7.1, EIF4A1, RFXAP, TNFRSF8, RPL10A, FOXA3, DNAJC19P9,
RFC2, SLC7A3, RP11-544O24.2, NPM1P18, AMH, RP11-813P10.2, TEAD2, RP11-685B14.1, ZNF217, NUCKS1, CFDP1, PIM2, AC012501.3, CBX3P9, LPAR3, DPPA5, RP11-416L21.1, MAGEB17, SNX19P3, DBN1, TRRAP, MTCYBP16, MTFR1, SHC1P2, RPS3AP14,
UCK1, ERBB2, RP11-379B18.1, RP11-163G10.2, KLRG2, CD24, HNRNPK, CTU1, FUS, IGFBPL1, CSE1L, FOXB2, H3C1, SEPHS1, PARP1, TGFBR3, NAA50, AC005822.1, HCN4, LMNB2, CTC-429P9.4, RBM12, AC245100.1, BTF3P5, ANKRD13C-DT,
PDF, IRX2, RP11-51O6.1, RIPK2, CEMIP2, TRAF4, CBX2, ZNF530, EPHB4, CHD4, OTUD4, POU3F2, PABPN1, DOT1L, HNRNPD, RARA, ZNF324, RP11-598P20.5, SFRP1, TBC1D16, IGF2R, RP11-382N13.3, SMARCA4, MARCKSL1, H2BC10,
KHSRP, TENT5B, NOTCH3, RPS2P5, H3C2, RPS4XP7, CCR8, MTA2, RPL9P18, RP11-423H2.1, H4C6, FGFR1, H4C13, NPM1, FAM3B, TCF3, CTD-2515H24.1, RPS23P2, ERH, EEF1A1P15, GRPR, IPO5, HNRNPL, BLOC1S5, SSRP1,
MTHFS, CTD-2302E22.1, NUCLEOLIN, THAP12, RPL21P75, SRSF1, UCMA, FOXP4, HNRNPA3, MLEC, ABL1, RHBG, IMPG1, EFNA2, RPL12P14, RAB19, CECR2, PSPC1, LUC7L, PCDHB5, SNX19P2, MICOS10-NBL1, AHCY, RGMA, PCDH18,
RAD23B, U2AF2, ANKRD9, SEPTIN14P19, ADGRL2, EIF3C, VWCE, GPC4, CTA-351J1.1, FBXO10, PRMT1, BOLA2P1, HEBP2, ZFP42, HNRNPA1, CAPN6, CDC42P5, NSD2, LIN28B, LSM14A, FADS2, LGR4, PFAS, NUP205, HCFC1,
RPS7P14, GAPDHP2, FDXR, FBN3, FASN, FZD5, KPNB1, YAE1, H3C13, MCM5, TLCD1, SPMIP9, CSH1, RP11-587D21.1, RPL21P1, AC079807.3, AC004953.1, FSCN1, ZNF830, SOX2, MAP4K1, RPL8P2, TEX13B, JARID2, NONO,
PCNA, PIP4P1, SINHCAF, JMJD7, RP11-76H14.2, YAP1, FAM90A28P, KIF26A, H2BC14, EPB41, CPS1, RP11-393N4.2, GXYLT2, TMEM97, FBXL19, RPL36AP51, ARG2, LRRN1, NDN, RP11-814E24.1, SUPT20HL2, MSH6, ZIC3, KLHL17, NT5DC2
